Organism: Caenorhabditis elegans
Source: WormBase development annotations

Genes expressed at this stage: WBPaper00040986 (56):
alr-1 ama-1 attf-4 C25D7.10 C50F7.5 cdc-5L ceh-16 ceh-21 ceh-41 ceh-43 ceh-6 cep-1 cnd-1 dhhc-10 die-1 dsl-1 egl-27 egl-5 elt-1 elt-6 eor-1 F21D5.9 fkh-4 gadr-1 ges-1
glp-1 lin-26 lin-39 lsy-27 mab-5 madf-10 mnm-2 moe-3 myrf-2 nfyb-1 nhr-171 nhr-23 nhr-25 nhr-49 nhr-68 nhr-69 pal-1 pgp-3 pha-4 R144.3 rad-54.L2 rbm-26 saeg-2 sdz-28 sup-37
swsn-7 tbx-8 tps-2 ttx-3 unc-130 zip-8

Life stage: 490 min post first-cleavage Ce
The time period encompassing the 490th minute post first cleavage at 20 Centigrade with respect to Sulston's lineage tree.
Identifier: WBls:0000601
Parent terms: is a occurrent; is a C. elegans life stage occurring during 2-fold embryo; part of 2-fold embryo Ce
